Organism: Danio rerio
Source: Alliance of Genome Resources disease annotations
Evidence codes: IEA electronic annotation

Associated genes (28):
- aifm1 (apoptosis inducing factor mitochondria associated 1): marker via orthology, IEA based on Aifm1 (Rno)
- apoa4a (apolipoprotein A4 a): marker via orthology, IEA based on APOA4 (Hsa)
- apoa4b.1 (apolipoprotein A4 b, tandem duplicate 1): marker via orthology, IEA based on APOA4 (Hsa)
- apoa4b.2 (apolipoprotein A4 b, tandem duplicate 2): marker via orthology, IEA based on APOA4 (Hsa)
- apoa4b.3 (apolipoprotein A4 b, tandem duplicate 3): marker via orthology, IEA based on APOA4 (Hsa)
- bnip3 (BCL2 interacting protein 3): marker via orthology, IEA based on Bnip3 (Rno)
- casp8 (caspase 8, apoptosis-related cysteine peptidase): marker via orthology, IEA based on Casp8 (Rno)
- ccl38.1 (chemokine (C-C motif) ligand 38, duplicate 1): marker via orthology, IEA based on CCL2 (Hsa)
- ccl38.6 (chemokine (C-C motif) ligand 38, duplicate 6): marker via orthology, IEA based on CCL2 (Hsa)
- cfh (complement factor H): implicated via orthology, IEA based on CFH (Hsa)
- cfhl1 (complement factor H like 1): implicated via orthology, IEA based on CFH (Hsa)
- cfhl2 (complement factor H like 2): implicated via orthology, IEA based on CFH (Hsa)
- col2a1a (collagen, type II, alpha 1a): implicated via orthology, IEA based on COL2A1 (Hsa)
- col2a1b (collagen, type II, alpha 1b): implicated via orthology, IEA based on COL2A1 (Hsa)
- cryba1a (crystallin, beta A1a): implicated via orthology, IEA based on Cryba1 (Rno)
- edn1 (endothelin 1): marker via orthology, IEA based on EDN1 (Hsa)
- epoa (erythropoietin a): marker via orthology, IEA based on Epo (Rno)
- epob (erythropoietin b): marker via orthology, IEA based on Epo (Rno)
- epor (erythropoietin receptor): marker via orthology, IEA based on Epor (Rno)
- fas (Fas cell surface death receptor): marker via orthology, IEA based on Fas (Rno)
- fgfr1a (fibroblast growth factor receptor 1a): marker via orthology, IEA based on Fgfr1 (Rno)
- fgfr1b (fibroblast growth factor receptor 1b): marker via orthology, IEA based on Fgfr1 (Rno)
- il6 (interleukin 6 (interferon, beta 2)): marker via orthology, IEA based on IL6 (Hsa)
- jak2a (Janus kinase 2a): implicated via orthology, IEA based on Jak2 (Rno)
- jak2b (Janus kinase 2b): implicated via orthology, IEA based on Jak2 (Rno)
- map1lc3a (microtubule-associated protein 1 light chain 3 alpha): marker via orthology, IEA based on Map1lc3a (Rno)
- prkcq (protein kinase C, theta): implicated via orthology, IEA based on Prkcq (Mmu)
- tnfa (tumor necrosis factor a (TNF superfamily, member 2)): implicated via orthology, IEA based on Tnf (Rno)

Disease: retinal detachment
Separation of the inner layers of the retina (neural retina) from the pigment epithelium. Retinal detachment occurs more commonly in men than in women, in eyes with degenerative myopia, in aging and in aphakia. It may occur after an uncomplicated cataract extraction, but it is seen more often if vitreous humor has been lost during surgery. (Dorland, 27th ed; Newell, Ophthalmology: Principles and Concepts, 7th ed, p310-12).
Identifier: DOID:5327
Synonyms: Retinal Detachments; Retinal Pigment Epithelial Detachment
Parent terms: is a retinal disease
